Organism: Homo sapiens
Source: miEAA, miRPathDB GO Biological process mature

microRNAs (18):
hsa-miR-125b-5p, hsa-miR-140-5p, hsa-miR-494-3p, hsa-miR-184, hsa-miR-21-5p, hsa-miR-125a-5p, hsa-miR-138-5p, hsa-miR-34a-5p, hsa-miR-378j, hsa-miR-451a, hsa-miR-214-3p, hsa-miR-5681b, hsa-miR-363-3p, hsa-miR-429, hsa-miR-148a-3p, hsa-miR-29a-3p, hsa-miR-6839-5p, hsa-miR-18a-5p

microRNA set: B cell homeostasis
